Gene list: Thin Ventricle Myocardium Compact Layer MP:0010556
Species: Mus musculus
Database: Enrichr library MGI Mammalian Phenotype Level 4 2024
Set type: genes associated with a phenotype
Resource: http://www.informatics.jax.org/

Genes (15):
Atp2a2, Crebbp, Vcam1, Ep300, Flrt2, Rbpms, Egln1, Pparg, Foxp1, Nprl3, Gata4, Zfpm2, Ywhae, Srsf5, Vegfa
